Organism: Homo sapiens
Source: UniBind robust binding sites (part 6 of 7)
Method: ChIP-seq peaks with a well-placed motif match, within 1000 bases of a transcription start site; from most of the collection's experiments

Genes with a site, most supported first, continued:
AC148477.4, AC079031.2, PGAM5, CHFR, ENSG00000236617, ENSG00000238132, GJB2, ENSG00000279065, GJB6, EEF1AKMT1, RNU4-9P, ZDHHC20, FGF9, ENSG00000289860, LOC105370109, ENSG00000234685, ENSG00000262619, ENSG00000289217, LOC105370115, ATP12A, ENSG00000231417, LINC00463, RN7SL741P, SHISA2, ENSG00000223782,
USP12, ENSG00000230641, RASL11A, LINC00543, FLT3, FLT1, RNU6-53P, MTUS2, ENSG00000122043, LINC00365, ENSG00000232117, LINC00426, ENSG00000289302, ENSG00000225039, UBE2L5, AL353648.1, ENSG00000237879, B3GLCT, AL138708.1, ENSG00000237637, ENSG00000226968, AL627232.1, AL139383.1, ENSG00000288767, ALG5,
EXOSC8, LHFPL6, MIR4305, ENSG00000229473, ENSG00000233259, FAM216B, ENSG00000229928, ENSG00000226519, SMIM2-AS1, MIR8079, AL589745.2, ENSG00000289852, ENSG00000277831, NUFIP1, GPALPP1, TPT1, ENSG00000170919, AL138963.1, ZC3H13, CPB2-AS1, CPB2, LINC00562, LPAR6, RCBTB1, AL137060.3,
AL158195.1, RNA5SP28, ENSG00000233672, NEK5, LOC101929657, LINC00458, TARDBPP2, RPL37P21, DACH1, AL353660.1, ENSG00000287018, CLN5, ENSG00000283208, AC001226.1, OBI1, ENSG00000236277, MIR17HG, ABCC4, MBNL2, STK24, ENSG00000224418, GAPDHP22, GPR18, GPR183, MIR623,
HMGB3P4, ENSG00000234168, ZIC5, ENSG00000286929, EFNB2, RNA5SP39, AL161431.1, COL4A2-AS1, CARS2, ENSG00000290808, ARHGEF7-AS2, MCF2L, ENSG00000235280, ENSG00000289354, ADPRHL1, TFDP1, ENSG00000233695, RASA3, CHAMP1, ENSG00000277252, OR4K15, OR11G1P, AL355075.3, AL161668.4, ZNF219,
TMEM253, LOC107984643, TOX4, RAB2B, SALL2, RPL4P1, TRAV12-2, TRAV14DV4, TRAV8-6, TRAV18, TRAV22, TRAV24, TRAV30, TRAV31, TRAJ50, TRAJ49, TRAJ48, TRAJ47, TRAJ35, TRAJ36, TRAJ24, TRAJ23, TRAJ21, TRAJ20, TRAJ19,
RBM23, ENSG00000237054, HAUS4, MIR4707, CDH24, LOC105370705, RNF212B, ENSG00000270433, PABPN1, SLC22A17, ENSG00000157306, ZFHX2, AP1G2, AL136419.3, CPNE6, FITM1, RNF31, PSME2, ENSG00000259529, REC8, CHMP4A, ENSG00000254692, DHRS1, NOP9, SDR39U1,
ENSG00000258744, CMA1, STXBP6, NOVA1, NOVA1-DT, SCFD1, COCH, RNU6-7, AL161665.2, EAPP, SNX6, BAZ1A, BAZ1A-AS1, INSM2, SFTA3, CLEC14A, LOC112268136, SEC23A, SEC23A-AS1, PNN, LRFN5, ENSG00000258934, ENSG00000258387, SNORD127, ENSG00000258568,
ENSG00000289531, ENSG00000288855, PYGL, ENSG00000258537, OR7E105P, ENSG00000261208, PTGER2, ENSG00000289424, TXNDC16, GPR137C, ENSG00000285774, MIR4308, LGALS3, TMEM260, OTX2, LOC124903324, AP5M1, EXOC5, ACTR10, PSMA3, CCDC175, RTN1, LRRC9, AL133299.1, C14orf39,
SIX6, AL049874.3, SIX4, CDC50B, PRKCH-AS1, ENSG00000186369, AL390816.2, SYNE2, AL161756.1, MTHFD1, ENSG00000234911, AKAP5, PPP1R36, PLEKHG3, ENSG00000288779, MIR625, GPHN, ATP6V1D, EIF2S1, ARG2, VTI1B, ENSG00000258623, AL133313.1, AL359317.1, CCDC177,
AL133445.2, ADAM21, SYNJ2BP, SYNJ2BP-COX16, ENSG00000274397, MED6, TTC9, TTC9-DT, ENSG00000259115, ENSG00000275630, PCNX1, AC004817.3, ENSG00000259079, ENSG00000239544, ENSG00000258376, ACOT6, AC005225.2, MIDEAS-AS1, LINC02274, ABCD4, AC005479.1, LTBP2, PROX2, ENSG00000289918, BATF,
FLVCR2, TGFB3, ESRRB, VASH1, ENSG00000258569, AF111169.3, AF111169.2, SPTLC2, SNW1, SLIRP-OT1, TSHR, LINC02328, RNU6-835P, ZC3H14, EML5, ENSG00000258752, ENSG00000258380, RN7SKP107, AL137230.1, KCNK13, NRDE2, PPP4R3A, LOC124903436, TC2N, FBLN5,
RIN3, LGMN, GOLGA5, CHGA, ITPK1, FAM181A, AL132642.1, TUNAR, LINC02299, AL137786.3, LINC02325, LINC02312, LINC01550, ENSG00000258511, AL132796.1, ENSG00000289137, CCDC85C, DEGS2, AL157871.2, BEGAIN, ENSG00000289278, ENSG00000258404, AL137779.1, WDR20, BAG5,
COA8, ENSG00000256500, ENSG00000279140, AL583810.3, NUDT14, ENSG00000257622, ENSG00000279495, CRIP2, ENSG00000230157, IGHD2-21, ENSG00000254279, IGHV1-3, IGHV4-4, IGHV3-6, IGHV3-7, IGHV3-11, IGHV3-13, IGHVII-15-1, IGHV1-17, IGHV1-18, IGHV3-20, ENSG00000289598, IGHV3-21, IGHV3-23, IGHV1-24,
IGHV7-27, IGHV4-28, IGHV3-29, IGHV3-30, IGHV3-30-2, IGHV3-32, IGHV4-34, IGHV3-35, IGHV3-38, IGHV4-39, IGHV3-41, IGHV3-43, IGHV1-46, ENSG00000229092, IGHV3-49, IGHVII-49-1, IGHV5-51, IGHV3-52, IGHVII-53-1, IGHV4-55, IGHV4-61, IGHV3-64, IGHV3-66, IGHV1-69, IGHV1-69-2,
IGHV3-71, IGHV4-80, IGHV1OR15-9, ENSG00000259337, NBEAP4, ENSG00000276141, NIPA1, NIPA2, CYFIP1, ATP10A, LINC02346, ENSG00000256951, ENSG00000291058, APBA2, ENSG00000271333, WHAMMP4, ENSG00000289083, ENSG00000289397, ENSG00000284783, FAN1, TRPM1, CHRM5, KATNBL1, NOP10, NUTM1,
LPCAT4, LOC105370764, ENSG00000261315, ENSG00000259409, ENSG00000137843, PAK6-AS1, AC020658.5, DISP2, ENSG00000289148, BAHD1, AC013356.3, C15orf62, DNAJC17, ZFYVE19, VPS18, DLL4, ENSG00000259521, EXD1, CHP1, TYRO3, ENSG00000259838, MGA, SPTBN5, LOC105370792, EHD4,
VPS39, ENSG00000261002, CAPN3, SNAP23, ENSG00000260282, AC090510.2, TUBGCP4, ZSCAN29, PDIA3, CATSPER2P1, ENSG00000262560, B2M, SORD, ENSG00000259418, AC051619.4, AC051619.8, FBN1, FBN1-DT, SECISBP2L, COPS2, ENSG00000259467, AC022306.2, ATP8B4, SLC27A2, AC084756.1,
AP4E1, ENSG00000273674, SCG3, TMOD2, TMOD3, ENSG00000259632, AC090971.1, AC090970.2, ENSG00000289025, ENSG00000259712, GNB5, ENSG00000259577, ENSG00000259301, PYGO1, ENSG00000285805, ZNF280D, ENSG00000285253, TCF12-DT, ALDH1A2, ENSG00000289948, LIPC, AC084781.1, SLTM, MYO1E, ENSG00000259513,
RORA, AC009560.1, LOC107984784, CA12, SNX22, PCLAF, ENSG00000259316, PIF1, ANKDD1A, SPG21, CLPX, CILP, PARP16, AC011939.2, ENSG00000259924, MEGF11, TIPIN, AC013564.1, SMAD3-AS1, SKOR1, RNU6-1, CALML4, LOC105370873, ENSG00000259286, AC027088.2,
RPLP1, ENSG00000259215, ENSG00000289525, TLE3, LINC02205, THAP10, LRRC49, ENSG00000273025, TMEM202, AC100827.4, NPTN, ENSG00000275527, MIR4513, ENSG00000261606, SCAMP2, FAM219B, RPP25, SCAMP5, ENSG00000260483, SIN3A, IMP3, ENSG00000246877, FBXO22, NRG4, TMEM266,
PSTPIP1, TSPAN3, IDH3A, ACSBG1, CRABP1, CHRNA3, ENSG00000259555, ENSG00000290426, LOC646938, TMED3, AC015871.7, ENSG00000288592, BCL2A1, ENSG00000279719, MEX3B, EFL1, SAXO2, ADAMTS7P1, ENSG00000290944, RPS17, ENSG00000278013, ENSG00000284803, C15orf40, ENSG00000260608, ENSG00000288850,
ENSG00000259404, ENSG00000259609, ENSG00000291062, RN7SL417P, ENSG00000259570, ENSG00000291028, ZSCAN2, NMB, ENSG00000259416, NTRK3, ENSG00000260123, ENSG00000279708, MIR9-3HG, LOC105371031, RHCG, TICRR, ENSG00000259273, IDH2, ENSG00000259685, AC124248.2, FURIN, MAN2A2, VPS33B, VPS33B-DT, AC068831.6,
ENSG00000284946, ENSG00000275929, SV2B, AC127520.1, AC123784.1, CRAT37, ST8SIA2, LOC124903615, FAM174B, ENSG00000258741, ENSG00000289200, ENSG00000288872, ENSG00000288991, ENSG00000257060, LETR1, ENSG00000285700, ENSG00000259702, NR2F2, NR2F2-AS1, ENSG00000291301, ENSG00000259424, LUNAR1, MEF2A, ENSG00000259363, DNM1P46,
ADAMTS17, SPATA41, ENSG00000259205, LOC102723335, LRRK1, ALDH1A3-AS1, CHSY1, TM2D3, ENSG00000289028, POLR3K, SNRNP25, HBQ1, LUC7L, PGAP6, RPL23AP5, DECR2, PIGQ, NHLRC4, ENSG00000282907, METTL26, RHOT2, STUB1, STUB1-DT, LMF1, SOX8,
CEROX1, ENSG00000260991, MAPK8IP3-AS1, IGFALS, MSRB1, RPS2, ENSG00000255198, ENSG00000255513, SNORA78, ZNF598, RAB26, CASKIN1, PGP, CCNF, ENSG00000260874, ENSG00000279520, AMDHD2, ENSG00000215154, LOC652276, ENSG00000260565, SNORA3C, KREMEN2, LOC124903629, OR1F2P, ZNF263,
ZNF597, CREBBP, LINC01569, ENSG00000288935, DNAJA3, AC012676.3, UBALD1, MGRN1, SEPTIN12, SMIM22, ROGDI, ENSG00000285952, ENSG00000260338, METTL22, RNU7-63P, ABAT, USP7, HAPSTR1, ENSG00000285543, EMP2, ENSG00000280153, RMI2, LOC105371083, TNFRSF17, SNX29,
NPIPB2, AC010333.3, SHISA9, ENSG00000262097, PDXDC1, NTAN1, PKD1P6, AC126763.1, MIR3180-4, AF001548.1, ABCC1, NOMO3, ENSG00000279620, COQ7, COQ7-DT, AC130456.5, LDAF1, DNAH3, CRYM, SMG1P3, ENSG00000291073, ENSG00000258186, OTOA, MOSMO, AC092119.3,
AC008870.1, ENSG00000279276, ARHGAP17, LCMT1, LCMT1-AS1, KDM8, IL4R, AC106739.1, KATNIP, GTF3C1, SBK1, LOC124903670, SULT1A1, TUFM, SPNS1, ENSG00000261067, LAT, ENSG00000103472, ENSG00000284671, ENSG00000291188, AC009093.4, ENSG00000290680, RN7SKP127, AC009133.2, ENSG00000280607,
PRRT2, ENSG00000238045, ENSG00000280893, TAOK2, DOC2A, ALDOA, AC093512.1, MAPK3, ENSG00000261416, SMG1P5, ENSG00000273724, SEPTIN1, ZNF771, DCTPP1, ZNF688, AC002310.2, ENSG00000260678, ENSG00000261680, SRCAP, SRCAP-AS1, PHKG2, ENSG00000280211, HSD3B7, STX1B, ENSG00000289930,
AC026471.4, AHSP, ENSG00000261614, AC074050.2, CLUHP3, ENSG00000261289, ENSG00000290953, IGHV3OR16-9, SHCBP1, ENSG00000260782, DNAJA2, DNAJA2-DT, LOC105371240, ZNF423, BRD7, AC007493.2, LINC02168, LINC02128, LOC124903784, ENSG00000279344, ENSG00000287909, LINC02169, ENSG00000278928, ENSG00000228695, CES1P1,
CES1, GNAO1, GNAO1-DT, OGFOD1, NUDT21, MT3, ENSG00000260549, ENSG00000291105, MT1X, ENSG00000259827, CFAP69P1, RSPRY1, PSME3IP1, ADGRG1, DRC7, MMP15, CFAP263, GINS3, AC009118.2, NDRG4, ENSG00000246898, BEAN1-AS1, CMTM2, CMTM3, E2F4,
FHOD1, ZDHHC1, HSD11B2, AC009061.1, RIPOR1, CARMIL2, THAP11, ENSG00000289991, ENSG00000289618, MIR6773, PLA2G15, SLC7A6OS, PRMT7, ENSG00000279693, LOC124903808, CDH3, CDH3-AS1, ENSG00000260371, NQO1, NQO1-DT, WWP2, MIR140, PDXDC2P-NPIPB14P, PDXDC2P, ENSG00000290709,
PDPR, DDX19A, DDX19A-DT, IL34, AC009097.4, AP1G1, AC009127.1, PKD1L3, GLG1, ENSG00000261458, AC099508.1, ZFP1, RPS4Y1P1, BCAR1, LOC124900382, KARS1, ENSG00000166848, WWOX, DYNLRB2, ENSG00000259867, CMC2, CENPN, ENSG00000286221, GAN, ENSG00000289067,
SDR42E1, MPHOSPH6, ENSG00000261029, OSGIN1, HSDL1, DNAAF1, TAF1C, WFDC1, KLHL36, CRISPLD2, KIAA0513, ENSG00000289551, GSE1-AS1, GINS2, FOXF1, FENDRR, MTHFSD, FLJ30679, FBXO31, AC134312.3, AC134312.4, ENSG00000260420, ZNF469, ZC3H18, ENSG00000289151,
IL17C, CYBA, MVD, SNAI3, CTU2, AC138028.4, ENSG00000224888, PIEZO1-AS1, APRT, GALNS, TRAPPC2L, ENSG00000261226, LINC00304, CDH15, ZNF778, ZNF778-DT, CMPK1P2, DPEP1, SPATA2L, VPS9D1-AS1, SPIRE2, TCF25, DEF8, TUBB8P7, ENSG00000290739,
NXN, CRK, INPP5K, PITPNA-AS1, PITPNA, SLC43A2, RN7SL105P, TLCD2, AC099684.3, DPH1, ENSG00000279040, ENSG00000279340, AC090617.1, SRR, METTL16, CLUH, AC005696.1, RAP1GAP2, CTNS, SHPK, ENSG00000262304, EMC6, TAX1BP3, HASPIN, NCBP3,
ATP2A3, ANKFY1, UBE2G1, AC127521.1, AC118754.2, MED11, ZMYND15, CXCL16, MINK1, PFN1, ENSG00000262678, KIF1C, INCA1, ENSG00000227495, SLC52A1, ZNF594, ZNF594-DT, RABEP1, C1QBP, SMIM48, WSCD1, XAF1, BCL6B, CLEC10A, ASGR2,
SLC2A4, ENSG00000224647, PLSCR3, TMEM102, AC113189.1, TNFSF12, TNFSF12-TNFSF13, SENP3, SOX15, FXR2, ATP1B2, WRAP53, TP53, ENSG00000280046, GUCY2D, AC129492.2, ENSG00000214999, ALOXE3, ENSG00000288993, MIR4521, BORCS6, PFAS, AC135178.6, ENSG00000289984, KRABD2,
AC135178.4, RPL26, ENSG00000263809, ENSG00000288750, MYH10, PIK3R5, PIK3R5-DT, CFAP52, STX8, USP43, AC118755.2, AC027045.2, AC005291.2, SCO1, ADPRM, TMEM220, TMEM220-AS1, ENSG00000285220, AC015908.4, MAP2K4, RPL21P122, ARHGAP44, ARHGAP44-AS1, AC005303.1, HS3ST3A1,
HS3ST3B1, MGC12916, AC005703.4, ZNF286A, ENSG00000255104, TRPV2, LRRC75A, ZNF624, AC098850.2, LINC03227, ENSG00000260328, PEMT, AC020558.1, ENSG00000274836, SREBF1, ENSG00000280198, GID4, ATPAF2, AC087164.1, SHMT1, EVPLL, AC090286.1, SACK1G, MAPK7, RNF112,
AC004448.1, LOC105371574, SPECC1-DT, AC004702.1, CCDC144CP, LGALS9B, CCDC144NL, DHRS7B, AC132825.2, MTND1P15, LYRM9, ENSG00000266202, POLDIP2, VMA12, ENSG00000258924, SARM1, UNC119, SNORD42B, NEK8, AC010761.5, DHRS13, ENSG00000263781, ENSG00000263709, NUFIP2, TAOK1,
AC068025.1, MIR4523, GIT1, AC104564.4, ANKRD13B, AC011840.3, ENSG00000279431, AC011840.4, TBC1D29P, KRT17P3, ENSG00000264538, ENSG00000290928, MIR4733HG, MIR4733, ENSG00000265118, MIR4724, MIR193A, UTP6, RHOT1, PSMD11, AC079336.4, ENSG00000279781, MYO1D, MYO1D-DT, LINC01989,
AC004223.2, ENSG00000286030, AC015911.2, ENSG00000267321, PEX12, RASL10B, MMP28, RDM1, CCL3-AS1, LOC105371749, MRM1, NPEPPSP1, LOC101929494, CISD3, PSMB3, RPL23, SNORA21, CACNB1, GRB7, ZPBP2, GSDMB, GSDMA, MIR6884, MED24, CDC6,
ENSG00000264488, KRT23, KRTAP3-3, KRTAP4-16, KRTAP9-3, KRTAP9-4, KRTAP16-1, ENSG00000108516, RNA5SP442, FKBP10, CNP, ZNF385C, KAT2A, HCRT, ATP6V0A1, PLEKHH3, AC100793.2, EZH1, VPS25, BECN1, MIR6781, AOC3, RPL27, VAT1, ENSG00000267340,
DHX8, DUSP3, CFAP97D1, MPP3, MPP2, ENSG00000261514, ATXN7L3, ENSG00000267750, AC005180.1, ACBD4, HEXIM2-AS2, FMNL1, ENSG00000267121, RNA5SP443, ENSG00000267446, AC091132.2, PLEKHM1, LINC02210, LINC02210-CRHR1, CRHR1, MAPT, ENSG00000264589, MAPT-IT1, KANSL1, ENSG00000289729,
WNT3, GOSR2, ENSG00000261886, ENSG00000262633, MYL4, ITGB3, ENSG00000259753, EFCAB13, NPEPPS, TBKBP1, TBX21, SCRN2, PNPO, ENSG00000234494, SNX11, SKAP1, HOXB7, HOXB9, ENSG00000244649, LINC03057, PRAC1, PRAC2, ENSG00000273750, ENSG00000277542, ABI3,
GNGT2, AC091180.3, PHB1, AC006487.2, NXPH3, DLX3, ITGA3, PICART1, PDK2, AC002401.4, PPP1R9B, H1-9P, TMEM92, XYLT2, LRRC59, ENSG00000278963, WFIKKN2, HLF, AKAP1, AKAP1-DT, DYNLL2, DYNLL2-DT, MIR142, MIR4736, SUPT4H1,
HSF5, ENSG00000290039, RNU1-108P, GDPD1, YPEL2, MIR4729, TUBD1, RPS6KB1, HEATR6, ENSG00000267416, APPBP2, ENSG00000259349, TBX4, AC005901.1, INTS2, MARCHF10, MARCHF10-DT, ACE, AC005803.1, ERN1, ENSG00000289957, SNORD104, SNHG25, SNORA50C, ENSG00000281311,
MILR1, ENSG00000256826, SMURF2, ENSG00000290457, GNA13, LINC02563, AXIN2, RPL36AP48, AC007448.3, HELZ, ENSG00000266473, PSMD12, NOL11, C17orf58, AC005332.6, ENSG00000267472, AC007780.1, WIPI1, ABCA5, ENSG00000230258, ENSG00000228639, LINC01152, AC097641.2, KIF19, GPRC5C,
CD300A, CD300H, CD300LF, NHERF1, ENSG00000266036, MIR3615, NAT9, SLC38A12, USH1G, OTOP2, HID1, CDR2L, MRPL58, ATP5PD, KCTD2, SUMO2, AC011933.4, TMEM94, LLGL2, MYO15B, SMIM5, ITGB4, UNC13D, AC087289.5, EXOC7,
RNU6-24P, SPHK1, LOC105371899, ENSG00000280122, LOC112268198, AC111170.1, TMC8, SYNGR2, TMEM235, LINC01993, ENSG00000267432, SCAT1, CEP295NL, AC100788.1, LGALS3BP, CBX2, CBX4, LINC01979, AC120024.1, ENSG00000290024, LOC400627, LMTK1, TEPSIN, NDUFAF8, AC027601.4,
RENO1, AC139149.1, AC139530.1, ENSG00000262660, MRPL12, SLC25A10, MCRIP1, AC145207.1, NOTUM, CENPX, GPS1, RFNG, DUS1L, CD7, SECTM1, TEX19, AC132938.2, HEXD, OGFOD3, AC132938.6, ENSG00000266445, AC124283.1, FN3KRP, ENSG00000263063, IL9RP4,
AP001178.1, ENOSF1, ADCYAP1, MYL12B, MYL12-AS1, ENSG00000177337, AP002478.2, ZBTB14, EPB41L3, ENSG00000266149, TWSG1, TWSG1-DT, AP001033.3, PPP4R1, ENSG00000263627, AC006238.1, AP005209.2, AP006219.3, LINC01254, APCDD1, NAPG, AP001099.1, AP001180.2, CHMP1B, AP005137.2,
MPPE1, AP001269.4, RNU6-324P, ENSG00000289550, AFG3L2, ENSG00000260302, PTPN2, SEH1L, ENSG00000267239, LDLRAD4, MC5R, GATA6, GATA6-AS1, SLC35D4, LAMA3, TTC39C-AS1, ZNF521, PSMA8, AC007996.1, CDH2, RPRD1A, ENSG00000267337, EPG5, LOC100422497, ST8SIA5,
ST8SIA5-DT, ENSG00000279354, ENSG00000278891, ENSG00000286583, RNA5SP456, ENSG00000279629, SMAD7, DYM-AS1, C18orf32, AC100778.3, MIR1539, ACAA2, SCARNA17, ENSG00000252139, ENSG00000267322, MYO5B, LOC105372126, ENSG00000267146, AC090340.1, FECH, ATP8B1, ENSG00000231544, ENSG00000267396, AC105105.4, ENSG00000252284,
AC104365.3, MC4R, AC090409.1, RNF152, RELCH, PIGN, AC027514.2, TNFRSF11A, ZCCHC2, PHLPP1, BCL2, SERPINB10, ENSG00000235297, PTGR3, LINC01893, ZNF516, ZNF516-DT, MBP, AC100863.1, NFATC1, ENSG00000279397, CTDP1, CTDP1-DT, AC068473.5, SLC66A2,
AC114341.2, HSBP1L1, MIER2, SHC2, MADCAM1, HCN2, POLRMT, PRSS57, ARID3A, WDR18, GRIN3B, TMEM259, RNU6-2, ATP5F1D, MIDN, ENSG00000288704, GAMT, MEX3D, KLF16, AC012615.1, DOT1L, DOT1L-AS1, OAZ1, ENSG00000273734, GADD45B,
AC092068.2, ZNF77, AC005944.1, TLE5, RPL35P10, CELF5, TBXA2R, PIP5K1C, TJP3, FSD1, AC005339.1, TICAM1, UHRF1, HSD11B1L, MICOS13, NRTN, ENSG00000289543, NDUFA11, VMAC, ENSG00000267314, ENSG00000267740, CLPP, AC011491.3, GTF2F1, MIR6790,
TNFSF14, ENSG00000290427, ZNF557, MBD3L3, ENSG00000267852, CAMSAP3, ENSG00000269711, FCER2, RPL21P129, EVI5L, PRR36, MAP2K7, AC010336.1, CTXN1, ENSG00000269139, TIMM44, AC010336.8, CCL25, AC022146.2, ENSG00000167774, RPS28, NDUFA7, RAB11B, MIR4999, RAB11B-AS1,
MARCHF2, ENSG00000267986, NFILZ, OR7G1, ZNF560, AC008567.2, ZNF426, ZNF426-DT, ZNF561, ZNF561-AS1, AC008759.3, SHFL, EIF3G, AC011511.3, TYK2, CDC37, MIR1181, TSPAN16, TMEM205, CCDC159, RGL3, ELOF1, ZNF823, ZNF69, ZNF433,
ZNF844, ENSG00000213297, ZNF625, ZNF44, ZNF799, ENSG00000268744, ZNF709, ENSG00000269755, ENSG00000196826, ZNF564, WDR83OS, ENSG00000269590, DHPS, ENSG00000285589, FBXW9, TRIR, AC018761.2, PRDX2, THSD8, MAST1, FARSA-AS1, FARSA, RAD23A, GADD45GIP1, AC011446.3,
YJU2B, MRI1, C19orf53, AC008686.1, ENSG00000267582, BRME1, CC2D1A, MIR1199, SMIM46, AC011509.3, PKN1, SYDE1, HACL2, BRD4, AKAP8, AC005785.1, MIR1470, CYP4F22, UCA1, CLEC4OP, ENSG00000291059, FAM32A, ENSG00000289333, EPS15L1, ENSG00000289330,
AC008764.5, AC008764.7, ENSG00000279748, ENSG00000279977, SMIM7, ENSG00000268790, OCEL1, NR2F6, BABAM1, ENSG00000269307, ANKLE1, ABHD8, DDA1, GTPBP3, CCDC194, TMEM221, AC010319.5, SLC27A1, RPL21P130, ENSG00000279300, ENSG00000279617, CCDC124, ENSG00000279172, MAST3, AC005759.1,
LRRC25, KXD1, TMEM59L, KLHL26, CRTC1, CERS1, TMEM161A, GATAD2A, TSSK6, NDUFA13, ENSG00000258674, ZNF682, ZNF90, ZNF737, ZNF66, ZNF85, ZNF714, ZNF493, ZNF730, AC074135.1, ZNF724, BNIP3P8, ZNF91, ZNF681, BNIP3P39,
ENSG00000267630, AC005580.1, AC005394.1, CCNE1, TSHZ3, ENSG00000267662, AC011518.1, PDCD5, GPATCH1, CEBPG, PEPD, LSM14A, GARRE1, PDCD2L, UBA2, LOC124904695, ZNF30, ENSG00000270876, ZNF792, MIR6887, ENSG00000221857, FXYD1, ENSG00000279619, LSR, FFAR3,
HSPB6, ALKBH6, ENSG00000248101, LOC101927572, ZFP14, ZNF461, ZNF875, ZNF527, ZNF793, ZNF793-AS1, ZNF540, ZNF571, AC008395.1, C19orf33, KCNK6, RASGRP4, EIF3K, ACTN4, CCER2, PAK4, NCCRP1, ENSG00000268510, AC011445.2, MIR4530, PLEKHG2,
SELENOV, LGALS17A, DYRK1B, FBL, AC118344.1, ENSG00000279759, ITPKC, CYP2T1P, CYP2B7P, ENSG00000255730, B3GNT8, PCAT19, ENSG00000269800, AC243960.1, CEACAM4, LOC112268252, ARHGEF1, ERFL, MIR4323, ZNF526, ERF, ENSG00000268643, KCNN4, LYPD5, AC006213.2,
ENSG00000267191, ZNF155, ENSG00000267173, ZNF285, AC011481.1, RNU6-611P, GEMIN7, CKM, PPM1N, ENSG00000269148, LOC105372424, PNMA8B, AC093503.2, PTGIR, ENSG00000279161, STRN4, ENSG00000269014, AP2S1, CCDC9, AC008532.1, DHX34, ENSG00000288827, ZNF541, SELENOW, EMP3,
DBP, SEC1P, CA11, FUT2, IZUMO1, NUCB1-AS1, AC026803.1, NTF4, C19orf73, ALDH16A1, FLT3LG, ENSG00000273189, RCN3, PRR12, RRAS, LOC105372435, PTOV1, PTOV1-AS1, ZNF473CR, ZNF473-AS1, MYH14, NAPSB, POLD1, GARIN5A, EMC10,
ASPDH, CLEC11A, TMEM277P, KLK15, CD33, AC018755.5, ZNF615, ZNF528, ZNF528-AS1, ZNF578, AC010332.3, LOC122539214, ZNF347, ZNF525, ZNF765, NLRP12, PRKCG, NDUFA3, OSCAR, CNOT3, LENG1, LILRB3, LILRB2, ENSG00000288742, AC245884.8,
AC245884.10, LENG9, ENSG00000235181, LILRB1, ENSG00000267265, TNNT1, SYT5, TMEM238, SHISA7, FIZ1, CCDC106, EPN1, AC008735.2, LINC01864, ZNF444, AC006116.9, ZNF542P, ZNF582, ZNF582-DT, ZNF667-AS1, ZNF667, ZNF470, ZNF470-DT, ZNF17, ZNF749,
ZNF530, ZNF551, ENSG00000269026, ZNF256, ZNF8-ERVK3-1, ZNF8-DT, ZNF8, RPS5, MIR4754, LINC02560, ZNF132, ENSG00000269473, ZNF324, CHMP2A, UBE2M, MZF1, RPL23AP79, FAM110C, SH3YL1, LOC105373346, ENSG00000233684, ENSG00000228799, ENSG00000290112, TRAPPC12, ENSG00000225234,
ENSG00000289136, AC017076.1, LINC01871, ENSG00000225642, ID2-AS1, MBOAT2, ENSG00000290023, ITGB1BP1, CPSF3, IAH1, ADAM17, ENSG00000271855, ENSG00000243491, GRHL1, AC104794.5, AC104794.2, LOC124900536, SNORA80B, NOL10, RN7SL832P, ENSG00000270488, KCNF1, ENSG00000239899, LOC100506405, LOC105373432,
MIR3681HG, TRIB2, AC009486.2, LOC105373436, NBAS, KCNS3, LINC00954, PUM2, WDCP, FKBP1B, AC012073.1, SLC35F6, CENPA, OST4, PREB, SLC5A6, ATRAID, MPV17, ZNF513, LINC01460, LOC105374378, FOSL2, WDR43, GALNT14, CAPN14,
SPAST, YIPF4, BIRC6, TTC27, LTBP1, ENSG00000119812, FEZ2, HEATR5B, GPATCH11, NDUFAF7, CEBPZ, PRKD3, QPCT, ENSG00000290100, ENSG00000235848, ATL2, ENSG00000271443, GALM, DHX57, MORN2, THUMPD2, SLC8A1, ENSG00000288992, MTA3, OXER1,
ZFP36L2, AC010883.1, DYNC2LI1, SIX3, SIX3-AS1, SIX2, AC093833.1, AC009236.2, EPCAM, KCNK12, PPP1R21, ENSG00000272663, CHAC2, AC008280.3, PPP4R3B, PPP4R3B-DT, EFEMP1, RNU1-32P, ENSG00000228590, RPL26P13, PAPOLG, SANBR, ENSG00000271889, OTX1, AC009501.3,
ENSG00000251775, PELI1, LGALSL, ENSG00000223935, LINC01805, MIR4434, ENSG00000288986, CEP68, RAB1A, ENSG00000172974, ACTR2, SPRED2, VTRNA2-2P, AC007389.5, ENSG00000214533, ENSG00000232046, CNRIP1, APLF, FBXO48, LINC01890, AC016700.3, LINC01816, TIA1, PCYOX1, LINC01143,
ATP6V1B1-AS1, RN7SL160P, AC007881.2, PAIP2B, EXOC6B, SPR, SMYD5, NAT8, TET3, AC073046.1, ENSG00000257800, BOLA3, BOLA3-DT, MOB1A, ENSG00000279201, DCTN1, ENSG00000234521, AC005041.4, LINC01291, RPL37P10, SUCLG1, ENSG00000289076, ENSG00000276362, ENSG00000186854, TMSB10,
KCMF1, LINC01964, TCF7L1, RETSAT, ELMOD3, VAMP5, TMEM150A, ATOH8, ENSG00000232504, RMND5A, RNF103-CHMP3, CD8A, ENSG00000266931, ANAPC1P2, AC092651.3, RPIA, IGKV3-11, MAL, ENSG00000233850, KCNIP3, ASTL, STARD7, ENSG00000204685, ITPRIPL1, NEURL3,
LOC105373496, ANKRD39, SEMA4C, ENSG00000204670, ACTR1B, LOC124900516, ZAP70, ENSG00000235734, YWHAQP5, LINC02611, MITD1, MRPL30, LYG2, LONRF2, ENSG00000226034, ENSG00000230140, TBC1D8, TBC1D8-AS1, CREG2, IL1R2, SLC9A4, AC011593.1, LINC01831, ENSG00000234177, LINC01159,
ROSSALIND, ENSG00000235319, AC108058.1, FHL2, LINC02946, ENSG00000290119, CD8B2, SULT1C4, ENSG00000233707, AC114776.1, ACOXL-AS1, MIR4435-2HG, ANAPC1, MERTK, RN7SL297P, SLC30A6P1, ZC3H6, SLC20A1, ENSG00000237753, ENSG00000232090, PAX8-AS1, CFAP221, MTATP6P26, LOC124907880, AC079988.1,
TFCP2L1, RPS17P7, ENSG00000235128, AC012508.1, AC012508.2, LOC105373604, LIMS2, SAP130, HS6ST1, RNA5SP103, LINC02572, ENSG00000286957, LINC01856, ENSG00000227632, AMER3, LOC124907890, RAB6D, AC073869.5, GPR39, MGAT5, MIR3679, MIR128-1, ENSG00000289974, LRP1B, ENSG00000231758,
ACVR2A, AC105402.4, KIF5C, LYPD6B, RND3, ARL5A, FMNL2, RPRM, GALNT13, LINC01876, GPD2, AC096589.1, GALNT5, PKP4, CCDC148, DAPL1, TANC1, MIR6888, BAZ2B, BAZ2B-AS1, MIR4785, LINC01806, DPP4, ENSG00000230918, FAP,
COBLL1, SCN3A, SCN2A, XIRP2, CERS6, MIR4774, FASTKD1, ENSG00000213981, AC007405.4, GORASP2, ENSG00000233934, SLC25A12, ENSG00000288958, ENSG00000278924, AC078883.2, ENSG00000232788, ENSG00000280414, HOXD8, AC009336.1, ENSG00000226363, LINC01116, LINC01117, ENSG00000279205, AC011998.3, PDE11A,
PLEKHA3, ENSG00000237298, SESTD1, UBE2E3, ENSG00000236153, LOC124907913, CERKL, ENSG00000225406, ITGAV, ZSWIM2, ENSG00000290089, AC006460.1, STAT4, HECW2-AS1, RN7SL820P, ENSG00000225979, HSPE1, AC020550.2, SATB2-AS1, FTCDNL1, KCTD18, ENSG00000244301, BZW1, BZW1-AS1, MTND5P25,
SCYL2P1, SNORD70B, ENSG00000289490, RAPH1, LOC100287498, RNU6-474P, PARD3B, PPIAP68, INO80D, CMKLR2, MIR2355, MAP2, AC108066.1, AC108066.2, IKZF2, AC079610.1, AC068051.1, ATIC, PECR, TMEM169, AC012513.1, LINC01280, IGFBP2, AC007557.3, DIRC3,
TMBIM1, SLC11A1, AC021016.3, VIL1, TTLL4, WNT10A, LOC124906119, CDK5R2, MIR3131, ENSG00000290093, ZFAND2B, MIR153-1, ASIC4, CHPF, TMEM198, MIR4268, SCG2, AP1S3, COL4A3, SCYGR1, SCYGR10, SCYGR5, DNER, AC017104.1, AC017104.3,
ENSG00000251485, AC068134.2, DGKD, AC013726.1, USP40, UGT1A5, UGT1A3, AC097713.3, AC097713.1, ARL4C, GBX2, GBX2-AS1, AC093915.1, AC084030.1, IFT54, TWIST2, AC079612.2, CAPN10, CAPN10-DT, KIF1A, AC093585.1, THAP4, DTYMK, ING5, ENSG00000235151,
C20orf96, NRSN2, NRSN2-AS1, CSNK2A1, ANGPT4, SIRPG, PDYN-AS1, SNRPB, PTPRA, OXT, AVP, UBOX5-AS1, LZTS3, ENSG00000289183, DDRGK1, ITPA, ENSG00000289494, SLC4A11, AL109976.1, CENPB, AP5S1, PANK2, ENSG00000229539, RPL21P2, LINC01433,
ENSG00000252096, SLC23A2, TMEM230, SHLD1, CHGB, RN7SL498P, AL035461.2, CASC20, BMP2, PLCB4, AL354824.1, JAG1, SPTLC3, ISM1, FLRT3, SMIM26, ENSG00000284776, ENSG00000243810, ENSG00000278041, ENSG00000230492, RNA5SP478, CST9, ENSG00000290390, ENSG00000232200, AL035252.5,
ENSG00000279322, ZNF337, FAM182A, AL078587.1, AL078587.2, ENSG00000227195, MIR663A, FRG1BP, HM13, FOXS1, DUSP15, XKR7, RNA5SP482, ENSG00000224452, POFUT1, PLAGL2, AL121583.1, AL034550.1, NOL4L-AS1, BPIFB4, AL031668.1, ASIP, AL035458.2, ENSG00000225336, GGT7,
EDEM2, PROCR, MMP24OS, ENSG00000235214, EIF6, ENSG00000230155, ERGIC3, AL035420.3, MYL9, RAB5IF, NDRG3, AL034422.1, RPL7AP14, RN7SL237P, SNORA71D, SNHG11, RALGAPB, ARHGAP40, SLC32A1, RN7SL116P, SACK1D, DHX35, ENSG00000261431, AL023803.3, LOC100419859,
GDAP1L1, FITM2, TTPAL, ADA, ENSG00000283440, ENSG00000132832, YWHAB, AL008725.1, TOMM34, WFDC5, MATN4, SDC4, DBNDD2, WFDC2, ZSWIM1, CTSA, NEURL2, PLTP, ZNF334, ENSG00000224565, AL354813.1, AL035106.1, CSE1L, CSE1L-DT, DDX27,
SLC9A8, PARD6B, NFATC2, RNU6-347P, ENSG00000231703, ENSG00000235415, MC3R, ENSG00000237000, ENSG00000218018, PMEPA1, NKILA, CIMIP1, ENSG00000215440, NELFCD, ENSG00000285091, ZNF831, AL035250.1, MIR646, TAF4, LOC105372705, PSMA7, SS18L1, HRH3, ENSG00000223669, MRGBP,
GID8, AL096828.5, AL096828.1, BIRC7, EEF1A2, LOC105372725, PPDPF, HELZ2, GMEB2, MHENCR, RTEL1-TNFRSF6B, TNFRSF6B, LIME1, DNAJC5, C20orf204, SOX18, LKAAEAR1, MYT1, PCMTD2, ENSG00000286155, ENSG00000286146, NRIP1, ENSG00000288536, MIR99AHG, CXADR,
BTG3, BTG3-AS1, ENSG00000233236, RPS3AP1, LINC01425, CCT8, KRTAP21-3, TIAM1, TIAM1-AS1, ENSG00000234107, AP000265.1, MRAP, TCP10L, ENSG00000238220, PAXBP1, EPCIP-AS1, AP000282.1, IFNGR2, ENSG00000289939, TMEM50B, DONSON, ATP5PO, MIR802, SETD4, ENSG00000236677,
RNU6-992P, ENSG00000230212, CHAF1B, ENSG00000270652, TTC3, PIGP, ETS2, ENSG00000205622, PSMG1, BRWD1, ENSG00000255568, ENSG00000238141, HMGN1, ENSG00000280109, LINC00112, LINC00479, AP001619.1, ENSG00000289322, UMODL1, SLC37A1, AP001625.2, LINC01671, WDR4, ERVH48-1, AGPAT3,
ENSG00000289546, PFKL, AP001063.1, LOC124905068, MTND5P1, ENSG00000274225, ENSG00000228709, KRTAP12-3, SLX9, LINC01547, LINC00165, POFUT2, ENSG00000223768, LOC124905040, MIR6815, AL133493.2, ENSG00000205424, AJ011931.2, AP001476.2, FTCD, SPATC1L, ENSG00000228404, AP001469.1, DIP2A, ENSG00000289421

Transcription factor: MYB (MYB proto-oncogene, transcription factor)
